# RNA polymerase II-specific DNA-binding transcription factor binding

Organism: Saccharomyces cerevisiae S288C
Source: Gene Ontology annotations
Aspect: molecular function
Evidence codes: IDA direct assay; IEA electronic annotation; IGI genetic interaction; IMP mutant phenotype; IPI physical interaction

Binding to a sequence-specific DNA binding RNA polymerase II transcription factor, any of the factors that interact selectively and non-covalently with a specific DNA sequence in order to modulate transcription.

Genes annotated directly (41):
- ADR1 (DNA-binding transcription factor ADR1): enables, IPI with ADA2 (has input ADA2) PMID:8943299; IPI with GCN5 (has input GCN5) PMID:8943299
- BMH1 (14-3-3 family protein BMH1): enables, IDA (has input ADR1) PMID:24142105
- CBF1 (Cbf1p): enables, IDA PMID:12820973; IMP PMID:20935143; IPI with MET4 (has input MET4) PMID:8665859
- CTR9 (Ctr9p): enables, IPI with SPT5 (has input SPT5) PMID:11927560
- CUP9 (Cup9p): enables, IPI with CYC8 (has input CYC8) PMID:18708352
- FKH2 (forkhead family transcription factor FKH2): enables, IDA PMID:10899128; IMP PMID:10899128; IDA PMID:10959837; IGI with FKH1 PMID:10959837; 5 more
- GAL11 (Gal11p): enables, IDA PMID:20308326
- GAL4 (galactose-responsive transcription factor GAL4): enables, IDA PMID:14871930; IPI with TRA1 (has input TRA1) PMID:14871930
- GAL80 (transcription regulator GAL80): enables, IDA PMID:9811836; IPI with GAL4 (has input GAL4) PMID:9811836
- GCN4 (amino acid starvation-responsive transcription factor GCN4): enables, IPI with TAF12 (has input TAF12) PMID:20308326; IPI with RAP1 (has input RAP1) PMID:21183953
- GCR2 (Gcr2p): enables, IDA PMID:11333224
- GRX3 (monothiol glutaredoxin GRX3): enables, IPI with AFT1 (has input AFT1) PMID:23045394; IEA
- GRX4 (monothiol glutaredoxin GRX4): enables, IPI with AFT1 (has input AFT1) PMID:23045394; IEA
- HAP4 (transcription factor HAP4): enables, IDA PMID:11423663; IPI with TRA1 (has input TRA1) PMID:11423663
- LEO1 (Paf1-complex subunit LEO1): enables, IPI with SPT5 (has input SPT5) PMID:11927560
- MCM1 (transcription factor MCM1): enables, IMP PMID:12052870; IPI with FKH2 (has input FKH2) PMID:12509445; IMP PMID:12711672; IPI with FKH2 (has input FKH2) PMID:12711672; 1 more
- MED2 (Med2p): enables, IPI with TUP1 (has input TUP1) PMID:11470794
- MET28 (Met28p): enables, IDA PMID:8665859; IPI with MET4 (has input MET4) PMID:8665859
- MET32 (Met32p): enables, IDA PMID:9799240; IPI with MET4 (has input MET4) PMID:9799240
- MOT3 (Mot3p): enables, IMP PMID:14665463; IPI with ECM22 (has input ECM22) PMID:16783004
- NRG1 (transcriptional regulator NRG1): enables, IPI with CYC8 (has input CYC8) PMID:10022891
- PGD1 (Pgd1p): enables, IPI with CYC8 (has input CYC8) PMID:10722672; IPI with TUP1 (has input TUP1) PMID:10722672; IDA PMID:11073972
- RAP1 (DNA-binding transcription factor RAP1): enables, IDA PMID:20559389
- RGR1 (Rgr1p): enables, IPI with TUP1 (has input TUP1) PMID:11470794
- RPA12 (DNA-directed RNA polymerase I core subunit RPA12): enables, IPI with MSN4 (has input MSN4) PMID:27637775
- RTG3 (Rtg3p): enables, IPI with CYC8 (has input CYC8) PMID:9867831
- SFL1 (Sfl1p): enables, IPI with CYC8 (has input CYC8) PMID:11399075
- SIN4 (Sin4p): enables, IDA PMID:20308326
- SKO1 (Sko1p): enables, IDA PMID:11230135; IGI with HOG1 PMID:11230135; IMP PMID:11230135; IDA PMID:11500510
- SNF2 (SWI/SNF catalytic subunit SNF2): enables, IPI with GCN4 (has input GCN4) PMID:11865042; IPI with HAP4 (has input HAP4) PMID:11865042
- SNF5 (Snf5p): enables, IPI with GCN4 (has input GCN4) PMID:11865042; IPI with HAP4 (has input HAP4) PMID:11865042; IMP PMID:14580348; IPI with GCN4 (has input GCN4) PMID:14580348
- SPN1 (transcription factor SPN1): enables, IPI with SPT5 (has input SPT5) PMID:12556496
- SPT15 (TATA-binding protein): enables, IDA PMID:12501245; IPI with GAL4 (has input GAL4) PMID:12501245
- SRB7 (Srb7p): enables, IPI with TUP1 (has input TUP1) PMID:11118219
- SUT1 (Sut1p): enables, IGI with CYC8 PMID:11401714; IPI with CYC8 (has input CYC8) PMID:11401714
- SWI1 (Swi1p): enables, IPI with GCN4 (has input GCN4) PMID:11865042; IPI with HAP4 (has input HAP4) PMID:11865042; IMP PMID:14580348; IPI with GCN4 (has input GCN4) PMID:14580348
- TAF12 (Taf12p): enables, IDA PMID:12501245; IPI with GAL4 (has input GAL4) PMID:12501245
- TAF4 (Taf4p): enables, IDA PMID:12501245; IPI with GAL4 (has input GAL4) PMID:12501245
- TAF6 (TATA-binding protein-associated factor TAF6): enables, IDA PMID:12501245; IPI with GAL4 (has input GAL4) PMID:12501245
- THI3 (branched-chain-2-oxoacid decarboxylase THI3): enables, IPI with THI2 (has input THI2) PMID:19013460; IPI with PDC2 (has input PDC2) PMID:19013460
- WHI5 (transcriptional repressor WHI5): enables, IDA PMID:15210111

Identifier: GO:0061629
Synonyms: RNA polymerase II sequence-specific DNA binding transcription factor binding; RNA polymerase II sequence-specific DNA-binding transcription factor binding
Parent terms: is a DNA-binding transcription factor binding
